GO term: microtubule severing ATPase activity
Species: Drosophila melanogaster
Database: Gene Ontology annotations
Description: Catalysis of the reaction: ATP + H2O = ADP + phosphate. Catalysis of the severing of a microtubule at a specific spot along its length, coupled to the hydrolysis of ATP.
Identifier: GO:0008568
Synonyms: ATP phosphohydrolase (tubulin-dimerizing); microtubule-severing ATPase activity
Parent terms: is a polypeptide conformation or assembly isomerase activity; is a catalytic activity, acting on a protein; is a ATP-dependent activity; is a microtubule destabilizing activity
Aspect: molecular function
Evidence codes: IBA biological aspect of ancestor; IDA direct assay; IEA electronic annotation; IMP mutant phenotype; ISS sequence or structural similarity

Genes annotated directly (5):
- spas (spastin): enables, IDA PMID:15823537; IMP PMID:17452528; IMP PMID:18202664; IDA (part of microtubule severing) PMID:30837315; 2 more
- Fign (Fidgetin): enables, IMP PMID:17452528; IEA; IBA
- CG10793 (uncharacterized protein): enables, ISS PMID:17452528
- kat-60L1 (katanin p60-like 1): enables, IDA PMID:33263729; IEA; IBA
- Kat60 (Katanin 60): enables, IMP PMID:17452528; IDA PMID:21378981; IEA; IBA
